polycystic liver disease 1
Drosophila melanogaster, Alliance of Genome Resources disease annotations

A polycystic disease characterized by the presence of multiple liver cysts of biliary epithelial origin that has material basis in heterozygous mutation in the PRKCSH gene on chromosome 19p13.

Identifier: DOID:0060980
Synonyms: Isolated autosomal dominant polycystic liver disease; Isolated polycystic liver disease; PCLD1; polycystic liver disease 1 with or without kidney cysts; PRKCSH-RELATED CONDITION
Parent terms: is a polycystic liver disease
Evidence codes: IEA electronic annotation

Associated genes (3):
- HDAC6 (Histone deacetylase 6): marker via orthology, IEA based on HDAC6 (Hsa), Hdac6 (Rno) | implicated via orthology, IEA based on Hdac6 (Rno)
- arr (arrow): implicated via orthology, IEA based on LRP5 (Hsa), Lrp5 (Rno)
- GCS2beta (Glucosidase 2 beta subunit): implicated via orthology, IEA based on PRKCSH (Hsa)
